Organism: Homo sapiens
Source: Harmonizome dataset CORUM Protein Complexes
Set type: protein complex
Association: protein-protein complex associations from curated complexes
Measurement: association by literature curation

Genes (7):
- ARID1A (AT-rich interaction domain 1A)
- CREBBP (CREB binding lysine acetyltransferase)
- EP300 (EP300 lysine acetyltransferase)
- SMARCA4 (SWI/SNF related BAF chromatin remodeling complex subunit ATPase 4)
- SMARCB1 (SWI/SNF related BAF chromatin remodeling complex subunit B1)
- SMARCC1 (SWI/SNF related BAF chromatin remodeling complex subunit C1)
- SMARCC2 (SWI/SNF related BAF chromatin remodeling complex subunit C2)

Gene list: p300-CBP-p270-SWI/SNF complex
Link: http://mips.helmholtz-muenchen.de/genre/proj/corum/complexdetails.html?id=570
